Organism: Canis lupus familiaris
Source: Gene Ontology annotations
Aspect: biological process
Evidence codes: IEA electronic annotation

Genes annotated directly: involved in, IEA (6):
- TMOD1 (tropomodulin 1)
- LMOD1 (leiomodin 1)
- LMOD3 (leiomodin 3)
- TMOD3 (tropomodulin 3)
- TMOD4 (tropomodulin 4)
- LMOD2 (leiomodin 2)

GO term: pointed-end actin filament capping
The binding of a protein or protein complex to the pointed (or minus) end of an actin filament, thus preventing the addition, exchange or removal of further actin subunits.
Identifier: GO:0051694
Synonyms: minus-end actin filament capping activity; minus-end F-actin capping activity; pointed-end actin capping activity; pointed-end F-actin capping activity
Parent terms: is a actin filament capping
